GO term: B cell receptor signaling pathway
Species: Bos taurus
Database: Gene Ontology annotations
Description: The series of molecular signals initiated by the cross-linking of an antigen receptor on a B cell.
Identifier: GO:0050853
Synonyms: B cell receptor signalling pathway; B lymphocyte receptor signaling pathway; B lymphocyte receptor signalling pathway; B-cell receptor signaling pathway; B-cell receptor signalling pathway; B-lymphocyte receptor signaling pathway
Parent terms: is a antigen receptor-mediated signaling pathway
Child terms with annotated genes: B cell receptor apoptotic signaling pathway (1)
Aspect: biological process
Evidence codes: IBA biological aspect of ancestor; IEA electronic annotation; ISS sequence or structural similarity

Genes annotated directly (5):
- SYK (spleen associated tyrosine kinase): involved in, IBA; IEA
- PRKCB (protein kinase C beta): involved in, ISS; IEA
- E1BIH3: involved in, IEA; IBA
- CD79A (CD79a molecule): involved in, ISS; IBA
- MEF2C (myocyte enhancer factor 2C): involved in, ISS

Genes annotated directly: involved in, IEA (13):
BCAR1, BLK, CTLA4, GRB2, KLHL6, MS4A1, NCKAP1L, NFKBIZ, PLCG2, PLEKHA1, PTPRC, TEC, VAV3

Genes annotated directly: involved in, IBA (7):
- NFAM1 (NFAT activating protein with ITAM motif 1)
- SH2B2 (SH2B adaptor protein 2)
- TMIGD2 (transmembrane and immunoglobulin domain containing 2)
- BLNK (B cell linker)
- CD19 (CD19 molecule)
- LAT2 (linker for activation of T cells family member 2)
- BMX (BMX non-receptor tyrosine kinase)
